Disease: Left ventricular dilatation
Species: Homo sapiens
Database: DisGeNET, all sources
UMLS: C0344911
Class: Congenital Abnormality

Score below 0.1, mostly text-mined (17):
- AGT (angiotensinogen)
- ALPL (alkaline phosphatase, biomineralization associated)
- ANGPT2 (angiopoietin 2)
- VPS51 (VPS51 subunit of GARP complex)
- CSF3 (colony stimulating factor 3)
- CYP11B2 (cytochrome P450 family 11 subfamily B member 2)
- ACE (angiotensin I converting enzyme)
- HGF (hepatocyte growth factor)
- HLA-DRB1 (major histocompatibility complex, class II, DR beta 1)
- MST1 (macrophage stimulating 1)
- NCAM1 (neural cell adhesion molecule 1)
- SDC4 (syndecan 4)
- SLC5A1 (solute carrier family 5 member 1)
- TLR2 (toll like receptor 2)
- TMSB4X (thymosin beta 4 X-linked)
- ATG5 (autophagy related 5)
- INSL6 (insulin like 6)
